# NONMMUG014365

Organism: Mus musculus
Source: miEAA, NPInter mature

microRNAs (3):
mmu-miR-202-5p mmu-miR-329-3p mmu-miR-362-5p
